17q21.31 microdeletion syndrome
Homo sapiens, Orphanet rare diseases and associated genes

Identifier: ORPHA:363958
Parent terms: is a Koolen-De Vries syndrome; is a Partial deletion of the long arm of chromosome 17 syndrome

Associated genes (1):
- KANSL1 (KAT8 regulatory NSL complex subunit 1): role in the phenotype, PMID:19447831
